normal growth on hygromycin B
Schizosaccharomyces pombe, PomBase single-locus phenotype annotations

A phenotype in which vegetative cell population growth is normal (i.e. indistinguishable from wild type) in a medium containing hygromycin B.

Identifier: FYPO:0002637
Synonyms: normal cell population growth in presence of hygromycin B; normal cell population growth on hygromycin B; normal vegetative cell population growth on hygromycin B
Parent terms: is a normal vegetative cell population growth

Genes whose perturbation gives this phenotype (5):
- alg3 (dolichol-P-Man-dependent alpha(1-3) mannosyltransferase Alg3): alg3delta (deletion, microscopy) PMID:20854854
- ogm1 (ER membrane protein O-mannosyltransferase Ogm1): ogm1delta (deletion, cell growth assay) PMID:15809069
- ogm2 (protein O-mannosyltransferase Ogm2): ogm2delta (deletion, cell growth assay) PMID:15809069
- pmp31 (plasma membrane proteolipid Pmp31): pmp31delta (deletion, cell growth assay) PMID:16603158
- trk2 (plasma membrane potassium ion transmembrane transporter Trk2): trk2delta (deletion, cell growth assay) PMID:34349749; trk2delta (deletion, cell growth assay) PMID:16164595; trk2delta (deletion, cell growth assay) PMID:10629185
